deadenylation-independent decapping of nuclear-transcribed mRNA
Danio rerio, Gene Ontology annotations

Cleavage of the 5'-cap of a nuclear-transcribed mRNA that is independent of poly(A) tail shortening.

Identifier: GO:0031087
Synonyms: deadenylylation-independent decapping
Parent terms: is a mRNA methylguanosine-cap decapping; part of nuclear-transcribed mRNA catabolic process, deadenylation-independent decay
Aspect: biological process
Evidence codes: IBA biological aspect of ancestor; IEA electronic annotation

Genes annotated directly (3):
- edc4 (enhancer of mRNA decapping 4): involved in, IEA; IBA
- cnot4a (CCR4-NOT transcription complex, subunit 4a): involved in, IBA
- edc3 (enhancer of mRNA decapping 3 homolog (S. cerevisiae)): involved in, IEA; IBA
